# SNU-1

Organism: Homo sapiens
Source: Harmonizome dataset Sanger Dependency Map Cancer Cell Line Proteomics
Set type: cell line
Association: gene-cell line associations by differential expression of genes across cell lines
Measurement: protein expression by mass spectrometry

cell line derived from Gastric Carcinoma Tumour (Cell Model Passports, SIDM01146)

Higher abundance (100):
- SPATS2L (spermatogenesis associated serine rich 2 like)
- ZNF787 (zinc finger protein 787)
- PCIF1 (phosphorylated CTD interacting factor 1)
- BMP2K (BMP2 inducible kinase)
- SMC3 (structural maintenance of chromosomes 3)
- HEXIM1 (HEXIM P-TEFb complex subunit 1)
- TIGAR (TP53 induced glycolysis regulatory phosphatase)
- HK2 (hexokinase 2)
- IRF2BP2 (interferon regulatory factor 2 binding protein 2)
- IFIT5 (interferon induced protein with tetratricopeptide repeats 5)
- ELOA (elongin A)
- ALDOC (aldolase, fructose-bisphosphate C)
- EIF1 (eukaryotic translation initiation factor 1)
- DDT (D-dopachrome tautomerase)
- TXNL1 (thioredoxin like 1)
- ARL2BP (ARF like GTPase 2 binding protein)
- LONRF2 (LON peptidase N-terminal domain and ring finger 2)
- AKT1S1 (AKT1 substrate 1)
- RBM26 (RNA binding motif protein 26)
- HESX1 (HESX homeobox 1)
- MNX1 (motor neuron and pancreas homeobox 1)
- VCL (vinculin)
- PDE12 (phosphodiesterase 12)
- TMEM209 (transmembrane protein 209)
- CSNK2A1 (casein kinase 2 alpha 1)
- ALDOA (aldolase, fructose-bisphosphate A)
- GAPDH (glyceraldehyde-3-phosphate dehydrogenase)
- GYG1 (glycogenin 1)
- PBK (PDZ binding kinase)
- SRXN1 (sulfiredoxin 1)
- LOC100422168
- PPM1D (protein phosphatase, Mg2+/Mn2+ dependent 1D)
- ADI1 (acireductone dioxygenase 1)
- UCK2 (uridine-cytidine kinase 2)
- HRCT1 (histidine rich carboxyl terminus 1)
- COL10A1 (collagen type X alpha 1 chain)
- CLIP1 (CAP-Gly domain containing linker protein 1)
- TLE1 (TLE family member 1, transcriptional corepressor)
- TYMS (thymidylate synthetase)
- SERPINB1 (serpin family B member 1)
- TJP1 (tight junction protein 1)
- PPP1R14B (protein phosphatase 1 regulatory inhibitor subunit 14B)
- HIPK2 (homeodomain interacting protein kinase 2)
- CFAP47 (cilia and flagella associated protein 47)
- DSTN (destrin, actin depolymerizing factor)
- DNAJA1 (DnaJ heat shock protein family (Hsp40) member A1)
- NME4 (NME/NM23 nucleoside diphosphate kinase 4)
- SLC23A3 (solute carrier family 23 member 3)
- ABCB6 (ATP binding cassette subfamily B member 6 (LAN blood group))
- HSPA4L (heat shock protein family A (Hsp70) member 4 like)
- KLF16 (KLF transcription factor 16)
- ADISSP (adipose secreted signaling protein)
- SMNDC1 (survival motor neuron domain containing 1)
- INPP1 (inositol polyphosphate-1-phosphatase)
- ZC3H11A (zinc finger CCCH-type containing 11A)
- DYNLRB1 (dynein light chain roadblock-type 1)
- TMSB4X (thymosin beta 4 X-linked)
- NMD3 (NMD3 ribosome export adaptor)
- NTMT1 (N-terminal Xaa-Pro-Lys N-methyltransferase 1)
- PDCD5 (programmed cell death 5)
- NDRG3 (NDRG family member 3)
- GRHPR (glyoxylate and hydroxypyruvate reductase)
- PDCL3 (phosducin like 3)
- GPATCH8 (G-patch domain containing 8)
- PPP1R21 (protein phosphatase 1 regulatory subunit 21)
- UBE2C (ubiquitin conjugating enzyme E2 C)
- PYGB (glycogen phosphorylase B)
- ACY1 (aminoacylase 1)
- UBE2S (ubiquitin conjugating enzyme E2 S)
- FASN (fatty acid synthase)
- SPR (sepiapterin reductase)
- EML4 (EMAP like 4)
- ANKMY2 (ankyrin repeat and MYND domain containing 2)
- F2 (coagulation factor II, thrombin)
- ADAM10 (ADAM metallopeptidase domain 10)
- LYSMD2 (LysM domain containing 2)
- PTMS (parathymosin)
- SPRY4 (sprouty RTK signaling antagonist 4)
- RPA3 (replication protein A3)
- PRUNE2 (prune homolog 2 with BCH domain)
- ZC3HAV1L (ZC3HAV1 like)
- PDCD2 (programmed cell death 2)
- PKM (pyruvate kinase M1/2)
- HDAC4 (histone deacetylase 4)
- UBE2T (ubiquitin conjugating enzyme E2 T)
- ALPG (alkaline phosphatase, germ cell)
- S100A4 (S100 calcium binding protein A4)
- BCCIP (BRCA2 and CDKN1A interacting protein)
- BRD3 (bromodomain containing 3)
- ARL4C (ARF like GTPase 4C)
- SH3RF1 (SH3 domain containing ring finger 1)
- BAX (BCL2 associated X, apoptosis regulator)
- STIM2 (stromal interaction molecule 2)
- IGSF8 (immunoglobulin superfamily member 8)
- CSPG4 (chondroitin sulfate proteoglycan 4)
- APBB1IP (amyloid beta precursor protein binding family B member 1 interacting protein)
- PSAT1 (phosphoserine aminotransferase 1)
- MKI67 (marker of proliferation Ki-67)
- SEC31A (SEC31 homolog A, COPII component)
- HECTD1 (HECT domain E3 ubiquitin protein ligase 1)

Lower abundance (99):
- AASTH16
- ADAM9 (ADAM metallopeptidase domain 9)
- ADAMTS2 (ADAM metallopeptidase with thrombospondin type 1 motif 2)
- ADD1 (adducin 1)
- ATP4A (ATPase H+/K+ transporting subunit alpha)
- AXL (AXL receptor tyrosine kinase)
- B4GALT5 (beta-1,4-galactosyltransferase 5)
- BAP1 (BRCA1 associated deubiquitinase 1)
- BCR (BCR activator of RhoGEF and GTPase)
- BPHL (biphenyl hydrolase like)
- C1orf35 (chromosome 1 open reading frame 35)
- CDKN2A (cyclin dependent kinase inhibitor 2A)
- CEP170B (centrosomal protein 170B)
- CMC1 (C-X9-C motif containing 1)
- CMTR1 (cap methyltransferase 1)
- COX8A (cytochrome c oxidase subunit 8A)
- CPT2 (carnitine palmitoyltransferase 2)
- CTNNA2 (catenin alpha 2)
- CTTNBP2NL (CTTNBP2 N-terminal like)
- CXXC1 (CXXC finger protein 1)
- DOCK6 (dedicator of cytokinesis 6)
- DPM1 (dolichyl-phosphate mannosyltransferase subunit 1, catalytic)
- EIF2AK3 (eukaryotic translation initiation factor 2 alpha kinase 3)
- ELMOD2 (ELMO domain containing 2)
- ENDOG (endonuclease G)
- EVC2 (EvC ciliary complex subunit 2)
- FGFR1OP2 (FGFR1 oncogene partner 2)
- FLNA (filamin A)
- GALNT1 (polypeptide N-acetylgalactosaminyltransferase 1)
- GPAA1 (glycosylphosphatidylinositol anchor attachment 1)
- GTPBP10 (GTP binding protein 10)
- HAUS4 (HAUS augmin like complex subunit 4)
- HLA-E (major histocompatibility complex, class I, E)
- HNRNPUL2 (heterogeneous nuclear ribonucleoprotein U like 2)
- IGF2BP2 (insulin like growth factor 2 mRNA binding protein 2)
- KIFBP (kinesin family binding protein)
- LAMA3 (laminin subunit alpha 3)
- LAMTOR3 (late endosomal/lysosomal adaptor, MAPK and MTOR activator 3)
- LEMD2 (LEM domain nuclear envelope protein 2)
- LRCH4 (leucine rich repeats and calponin homology domain containing 4)
- MAGT1 (magnesium transporter 1)
- MAZ (MYC associated zinc finger protein)
- MCFD2 (multiple coagulation factor deficiency 2, ER cargo receptor complex subunit)
- MESTP4 (mesoderm specific transcript pseudogene 4)
- MPLKIP (M-phase specific PLK1 interacting protein)
- MTFR1 (mitochondrial fission regulator 1)
- MTIF3 (mitochondrial translational initiation factor 3)
- MYO1B (myosin IB)
- NAA38 (N-alpha-acetyltransferase 38, NatC auxiliary subunit)
- NAT14 (N-acetyltransferase 14 (putative))
- NCSTN (nicastrin)
- NFXL1 (nuclear transcription factor, X-box binding like 1)
- NIPBL (NIPBL cohesin loading factor)
- NPTN (neuroplastin)
- NUMB (NUMB endocytic adaptor protein)
- NUP160 (nucleoporin 160)
- PALS1 (protein associated with LIN7 1, MAGUK p55 family member)
- PDE10A (phosphodiesterase 10A)
- PEX1 (peroxisomal biogenesis factor 1)
- PTPRA (protein tyrosine phosphatase receptor type A)
- PTPRS (protein tyrosine phosphatase receptor type S)
- RAB34 (RAB34, member RAS oncogene family)
- RAB9A (RAB9A, member RAS oncogene family)
- RDH14 (retinol dehydrogenase 14)
- SAFB2 (scaffold attachment factor B2)
- SIGMAR1 (sigma receptor chaperone 1)
- SIRT3 (sirtuin 3)
- SLC30A9 (solute carrier family 30 member 9)
- SMARCD1 (SWI/SNF related BAF chromatin remodeling complex subunit D1)
- SMARCD2 (SWI/SNF related BAF chromatin remodeling complex subunit D2)
- SPCS3 (signal peptidase complex subunit 3)
- SPRYD4 (SPRY domain containing 4)
- STK38 (serine/threonine kinase 38)
- STT3A (STT3 oligosaccharyltransferase complex catalytic subunit A)
- SUPT16H (SPT16 homolog, facilitates chromatin remodeling subunit)
- SUPV3L1 (Suv3 like RNA helicase)
- SYP (synaptophysin)
- TARBP2 (TARBP2 subunit of RISC loading complex)
- TFIP11 (tuftelin interacting protein 11)
- TM9SF1 (transmembrane 9 superfamily member 1)
- TMEM179B (transmembrane protein 179B)
- TMEM192 (transmembrane protein 192)
- TMF1 (TATA element modulatory factor 1)
- TPM2 (tropomyosin 2)
- TRDN (triadin)
- TRMT1L (tRNA methyltransferase 1L)
- TSC22D4 (TSC22 domain family member 4)
- TTC17 (tetratricopeptide repeat domain 17)
- UBAC2 (UBA domain containing 2)
- UQCC3 (ubiquinol-cytochrome c reductase complex assembly factor 3)
- UROS (uroporphyrinogen III synthase)
- USP1 (ubiquitin specific peptidase 1)
- VAC14 (VAC14 component of PIKFYVE complex)
- VPS13C (vacuolar protein sorting 13 homolog C)
- WFS1 (wolframin ER transmembrane glycoprotein)
- ZC3H18 (zinc finger CCCH-type containing 18)
- ZC3H7A (zinc finger CCCH-type containing 7A)
- ZNF292 (zinc finger protein 292)
- ZNF512B (zinc finger protein 512B)

Link: https://cellmodelpassports.sanger.ac.uk/passports/SIDM01146
